GO term: negative regulation of blood vessel endothelial cell differentiation
Species: Bos taurus
Database: Gene Ontology annotations
Description: Any process that stops, prevents, or reduces the frequency, rate or extent of blood vessel endothelial cell differentiation.
Identifier: GO:0110059
Parent terms: is a negative regulation of endothelial cell differentiation; is a regulation of blood vessel endothelial cell differentiation
Regulates: negatively regulates blood vessel endothelial cell differentiation
Aspect: biological process
Evidence codes: IEA electronic annotation

Genes annotated directly (1):
- FOXJ2 (forkhead box J2): involved in, IEA
